Organism: Mus musculus
Source: Mouse Genome Informatics, Mammalian Phenotype annotations of single-gene genotypes

Genes whose perturbation gives this phenotype (92):
- Mpv17 (MpV17 mitochondrial inner membrane protein): Mpv17/Mpv17 PMID:10233845
- Lgmn (legumain): Lgmn<tm1Cptr>/Lgmn<tm1Cptr> PMID:21292981
- H2-Ab1 (histocompatibility 2, class II antigen A, beta 1): H2-Ab1<bm12>/H2-Ab1<bm12> PMID:2358682
- Arhgdia (Rho GDP dissociation inhibitor alpha): Arhgdia<tm1Ytk>/Arhgdia<tm1Ytk> PMID:10498891
- Htr3a (5-hydroxytryptamine (serotonin) receptor 3A): Htr3a<tm1Ckn>/Htr3a<tm1Ckn> PMID:15201326
- Fermt1 (fermitin family member 1): Fermt1<tm1Ref>/Fermt1<tm1Ref> PMID:19057668
- Lrrk2 (leucine-rich repeat kinase 2): Lrrk2<tm1.2Npa>/Lrrk2<tm1.2Npa> PMID:21828077
- Ccni (cyclin I): Ccni<tm1Jro>/Ccni<tm1Jro> PMID:16847066
- Cd1d1 (CD1d1 antigen): Cd1d1<tm1Luc>/Cd1d1<tm1Luc> PMID:12902521
- Ampd2 (adenosine monophosphate deaminase 2): Ampd2<tm1Tm>/Ampd2<tm1Tm> PMID:22212473
- Galnt11 (polypeptide N-acetylgalactosaminyltransferase 11): Galnt11<tm1Kgth>/Galnt11<tm1Kgth> PMID:31740596
- Sdccag8 (serologically defined colon cancer antigen 8): Sdccag8<em1Lji>/Sdccag8<em1Lji> PMID:35503560; Sdccag8<em2Lji>/Sdccag8<em2Lji> PMID:35503560
- Tcra (T cell receptor alpha chain): Tcra<tm1Mjo>/Tcra<tm1Mjo> PMID:9472669
- Wt1 (WT1 transcription factor): Wt1<tm1Vih>/Wt1<+> PMID:15509792; Wt1<tm1Mlh>/Wt1<+> PMID:18040647; Wt1<tm1.1Lahe>/Wt1<+> PMID:19797313
- Ido1 (indoleamine 2,3-dioxygenase 1): Ido1<tm1.1Mkks>/Ido1<tm1.1Mkks> PMID:25602015
- Lamb2 (laminin, beta 2): Lamb2<tm1Jrs>/Lamb2<tm1Jrs> PMID:7670489; Lamb2<npht>/Lamb2<npht> PMID:24293254
- Scgb1a1 (secretoglobin, family 1A, member 1): Scgb1a1<tm1Abm>/Scgb1a1<tm1Abm> PMID:9162006
- Lepr (leptin receptor): Lepr<db>/Lepr<db> PMID:5009970
- Corin (corin, serine peptidase): Corin<tm1Qwu>/Corin<tm1Qwu> PMID:15637153
- Mgat2 (mannoside acetylglucosaminyltransferase 2): Mgat2<tm1.1Jxm>/Mgat2<tm1.1Jxm> PMID:11805078
- P4htm (prolyl 4-hydroxylase, transmembrane (endoplasmic reticulum)): P4htm<tm1Jomy>/P4htm<tm1Jomy> PMID:22955912
- Clcn5 (chloride channel, voltage-sensitive 5): Clcn5<tm1Tjj>/Y PMID:11099045; Clcn5<tm1Gug>/Y PMID:11115837; Clcn5<tm2.1Tjj>/Y PMID:20430975
- Was (Wiskott-Aldrich syndrome): Was<tm1Sbs>/Was<tm1Sbs> PMID:22079330
- Scarf1 (scavenger receptor class F, member 1): Scarf1<tm1Tkms>/Scarf1<tm1Tkms> PMID:23892722
- Ikzf3 (IKAROS family zinc finger 3): Ikzf3<tm1Kge>/Ikzf3<tm1Kge> PMID:12574333
- bh (brain hernia): bh/bh
- Nphs1 (nephrosis 1, nephrin): Nphs1<Gt(pT1Betageo)1Ruiz>/Nphs1<Gt(pT1Betageo)1Ruiz> PMID:12039988; Nphs1<tm1Rkl>/Nphs1<tm1Rkl> PMID:12039968; Nphs1<tm1Ktry>/Nphs1<tm1Ktry> PMID:11136707; 1 more
- Gata5 (GATA binding protein 5): Gata5<tm1.2Nemr>/Gata5<tm1.2Nemr> PMID:26617239
- Tgfb2 (transforming growth factor, beta 2): Tgfb2<tm1Doe>/Tgfb2<tm1Doe> PMID:9217007
- Kit (Kit proto-oncogene receptor tyrosine kinase): Kit<W>/Kit<W-v> PMID:16180252
- Myo1e (myosin IE): Myo1e<tm1.1Flv>/Myo1e<tm1.1Flv> PMID:19005011
- Col4a5 (collagen, type IV, alpha 5): Col4a5<tm1Yseg>/Col4a5<+> PMID:15153557; Col4a5<tm1Yseg>/Y PMID:15153557
- Man2a1 (mannosidase 2, alpha 1): Man2a1<tm1Jxm>/Man2a1<tm1Jxm> PMID:11158608
- Ddr1 (discoidin domain receptor family, member 1): Ddr1<tm1Wfv>/Ddr1<tm1Wfv> PMID:15200417
- Slc4a5 (solute carrier family 4, sodium bicarbonate cotransporter, member 5): Slc4a5<tm1.1Boet>/Slc4a5<tm1.1Boet> PMID:22082831
- Apela (apelin receptor early endogenous ligand): Apela<tm1.2Brre>/Apela<tm1.2Brre> PMID:28663440
- Esr1 (estrogen receptor 1 (alpha)): Esr1<tm1Ksk>/Esr1<tm1Ksk> PMID:14745006
- Cd151 (CD151 antigen): Cd151<tm1Nki>/Cd151<tm1Nki> PMID:17015618; Cd151<tm1Lka>/Cd151<tm1Lka> PMID:18787104
- Gne (glucosamine (UDP-N-acetyl)-2-epimerase/N-acetylmannosamine kinase): Gne<tm1Dar>/Gne<tm1Dar> PMID:17549255
- Rubcn (RUN domain and cysteine-rich domain containing, Beclin 1-interacting protein): Rubcn<em1Dgre>/Rubcn<em1Dgre> PMID:27096368
- Cyp19a1 (cytochrome P450, family 19, subfamily a, polypeptide 1): Cyp19a1<tm1Esi>/Cyp19a1<tm1Esi> PMID:15314222
- Rassf5 (Ras association (RalGDS/AF-6) domain family member 5): Rassf5<tm1Kina>/Rassf5<tm1Kina> PMID:21194982
- Lrp2 (low density lipoprotein receptor-related protein 2): Lrp2<tm1Her>/Lrp2<tm1Her> PMID:10514418; Lrp2<m267Asp>/Lrp2<m267Asp> PMID:20653565
- Alms1 (ALMS1, centrosome and basal body associated): Alms1<L2131X>/Alms1<L2131X> PMID:17206865
- Tns2 (tensin 2): Tns2<nph>/Tns2<nph> PMID:2523501
- C1galt1 (core 1 synthase, glycoprotein-N-acetylgalactosamine 3-beta-galactosyltransferase, 1): C1galt1<ptl1>/C1galt1<ptl1> PMID:17062753
- Fcgr2b (Fc receptor, IgG, low affinity IIb): Fcgr2b<tm1Ttk>/Fcgr2b<tm1Ttk> PMID:10981970
- Mta2 (metastasis-associated gene family, member 2): Mta2<tm1.1Yzha>/Mta2<tm1.1Yzha> PMID:18353770
- Cfh (complement component factor h): Cfh<tm1Mbo>/Cfh<tm1Mbo> PMID:12091909
- Cdkn1a (cyclin dependent kinase inhibitor 1A): Cdkn1a<tm1Tyj>/Cdkn1a<tm1Tyj> PMID:10655105
- Mark2 (MAP/microtubule affinity regulating kinase 2): Mark2<tm1Hpw>/Mark2<+> PMID:11287624; Mark2<tm1Hpw>/Mark2<tm1Hpw> PMID:11287624
- Nphs2 (nephrosis 2, podocin): Nphs2<tm1Antc>/Nphs2<tm1Antc> PMID:14701729
- Fasl (Fas ligand): Fasl<tm1.1Lest>/Fasl<tm1.1Lest> PMID:14764677
- Pik3c2a (phosphatidylinositol-4-phosphate 3-kinase catalytic subunit type 2 alpha): Pik3c2a<Gt(OST288105)Lex>/Pik3c2a<Gt(OST288105)Lex> PMID:20974805
- Cd2ap (CD2-associated protein): Cd2ap<tm1Shaw>/Cd2ap<tm1Shaw> PMID:10514378; Cd2ap<em1Irgu>/Cd2ap<em1Irgu> PMID:30612599
- Col4a3 (collagen, type IV, alpha 3): Col4a3<tm1Jhm>/Col4a3<tm1Jhm> PMID:24262794; Col4a3<tm1Dec>/Col4a3<tm1Dec> PMID:20197625; Col4a3<tm1.1Rkl>/Col4a3<+> PMID:20847057; 1 more
- Actn4 (actinin alpha 4): Actn4<tm1Mrpk>/Actn4<tm1Mrpk> PMID:15208719; Actn4<tm1.1Mrpk>/Actn4<tm1.1Mrpk> PMID:15208719
- Wtip (WT1 interacting protein): Wtip<Gt(XH617)Byg>/Wtip<+> PMID:35862649
- Magi2 (membrane associated guanylate kinase, WW and PDZ domain containing 2): Magi2<tm1Key>/Magi2<tm1Key> PMID:25271328
- Ercc1 (excision repair cross-complementing rodent repair deficiency, complementation group 1): Ercc1<tm1Jhjh>/Ercc1<tm1Jhjh> PMID:17183314
- Cdkn1c (cyclin dependent kinase inhibitor 1C): Cdkn1c<tm1Kat>/Cdkn1c<+> PMID:12468647; Cdkn1c<tm1Kat>/Cdkn1c<tm1Kat> PMID:12468647
- Syk (spleen tyrosine kinase): Syk<tm2.1(ZAP70)Fkfr>/Syk<tm2.1(ZAP70)Fkfr> PMID:22728826
- Clic5 (chloride intracellular channel 5): Clic5<jbg>/Clic5<jbg> PMID:20664558
- Cybb (cytochrome b-245, beta polypeptide): Cybb<tm1Din>/Cybb<tm1Din> PMID:27096368
- Pdgfb (platelet derived growth factor subunit B): Pdgfb<tm3.1Cbet>/Pdgfb<tm3.1Cbet> PMID:12897053
- Ermp1 (endoplasmic reticulum metallopeptidase 1): Ermp1<em1Gjom>/Ermp1<+> PMID:39873175
- Rrm2b (ribonucleotide reductase M2 B (TP53 inducible)): Rrm2b<tm1Ynak>/Rrm2b<tm1Ynak> PMID:12858174; Rrm2b<Gt(OST85254)Lex>/Rrm2b<Gt(OST85254)Lex> PMID:15723268
- Prkdc (protein kinase, DNA activated, catalytic polypeptide): Prkdc<dxnph>/Prkdc<dxnph> PMID:15699352
- Hprt1 (hypoxanthine phosphoribosyltransferase 1): Hprt1<tm1(Nphs1-CMIP)Dsah>/Hprt1<+> PMID:20484117
- Ptprc (protein tyrosine phosphatase receptor type C): Ptprc<tm1Weis>/Ptprc<+> PMID:11163182; Ptprc<tm1Weis>/Ptprc<tm1Weis> PMID:11163182
- Ncf2 (neutrophil cytosolic factor 2): Ncf2<tm1b(EUCOMM)Wtsi>/Ncf2<tm1b(EUCOMM)Wtsi> PMID:28471497; Ncf2<tm1b(EUCOMM)Wtsi>/Ncf2<+> PMID:28471497
- Tnip1 (TNFAIP3 interacting protein 1): Tnip1<Gt(E059E05)Wrst>/Tnip1<Gt(E059E05)Wrst> PMID:22011580
- Trpv1 (transient receptor potential cation channel, subfamily V, member 1): Trpv1<tm1Jul>/Trpv1<tm1Jul> PMID:19794112
- Kirrel1 (kirre like nephrin family adhesion molecule 1): Kirrel1<Gt(VICTR20)20Lex>/Kirrel1<Gt(VICTR20)20Lex> PMID:11416156; Kirrel1<tm1.2Geno>/Kirrel1<tm1.2Geno> PMID:27430022
- Lama5 (laminin, alpha 5): Lama5<tm3Jhm>/Lama5<tm3Jhm> PMID:16790509; Lama5<tm3Jhm>/Lama5<tm3Jhm> PMID:20150535
- Xpnpep1 (X-prolyl aminopeptidase (aminopeptidase P) 1, soluble): Xpnpep1<Gt(S22-1B1)Sor>/Xpnpep1<Gt(S22-1B1)Sor> PMID:23131567
- Ccr1 (C-C motif chemokine receptor 1): Ccr1<tm1Cge>/Ccr1<tm1Cge> PMID:10587518
- Mocs2 (molybdenum cofactor synthesis 2): Mocs2<tm1(KOMP)Vlcg>/Mocs2<tm1(KOMP)Vlcg> PMID:27138983
- Col4a4 (collagen, type IV, alpha 4): Col4a4<m1Btlr>/Col4a4<m1Btlr> PMID:21196518; Col4a4<m1H>/Col4a4<m1H> PMID:31892712
- Serpine1 (serine (or cysteine) peptidase inhibitor, clade E, member 1): Serpine1<tm1Mlg>/Serpine1<tm1Mlg> PMID:12897066
- Igk (immunoglobulin kappa chain complex): Igk<tm1.1Cog>/Igk<tm1.1Cog> PMID:16543471
- Gadd45a (growth arrest and DNA-damage-inducible 45 alpha): Gadd45a<tm1Ajf>/Gadd45a<tm1Ajf> PMID:11970874
- Tnfrsf13b (tumor necrosis factor receptor superfamily, member 13b): Tnfrsf13b<tm1Vmd>/Tnfrsf13b<tm1Vmd> PMID:12594954
- Fas (Fas cell surface death receptor): Fas<lpr>/Fas<lpr>; Fas<lpr>/Fas<lpr> PMID:15265950; Fas<lpr>/Fas<lpr> PMID:16541466; 1 more
- Glis2 (GLIS family zinc finger 2): Glis2<tm1Amj>/Glis2<tm1Amj> PMID:18227149
- Ano1 (anoctamin 1, calcium activated chloride channel): Ano1<tm1Jrr>/Ano1<tm1Jrr> PMID:24476694
- Hpse2 (heparanase 2): Hpse2<Gt(OST411605)Lex>/Hpse2<Gt(OST411605)Lex> PMID:25510506
- Myo9a (myosin IXa): Myo9a<em1Atuf>/Myo9a<em1Atuf> PMID:33412162
- Trim21 (tripartite motif-containing 21): Trim21<tm1Mwah>/Trim21<tm1Mwah> PMID:19635858
- Nfe2l2 (nuclear factor, erythroid derived 2, like 2): Nfe2l2<tm1Mym>/Nfe2l2<tm1Mym> PMID:11576348
- Gipc1 (GIPC PDZ domain containing family, member 1): Gipc1<tm1Mvc>/Gipc1<tm1Mvc> PMID:16819522
- Lcat (lecithin cholesterol acyltransferase): Lcat<tm1Nsa>/Lcat<tm1Nsa> PMID:11278414

Further genes annotated to more specific terms (65):
- Abcc2 (ATP-binding cassette, sub-family C member 2)
- Ace (angiotensin I converting enzyme)
- Adck5 (aarF domain containing kinase 5)
- Adipoq (adiponectin, C1Q and collagen domain containing)
- Agpat1 (1-acylglycerol-3-phosphate O-acyltransferase 1)
- Ar (androgen receptor)
- Arfip2 (ARF interacting protein 2)
- Asb4 (ankyrin repeat and SOCS box-containing 4)
- B4galt1 (UDP-Gal:betaGlcNAc beta 1,4- galactosyltransferase, polypeptide 1)
- Bbs10 (Bardet-Biedl syndrome 10)
- Bsg (basigin)
- Ccdc198 (coiled-coil domain containing 198)
- Cd55 (CD55 molecule, decay accelerating factor for complement)
- Cd59a (CD59a antigen)
- Cd59b (CD59b antigen)
- chohr3
- Col4a1 (collagen, type IV, alpha 1)
- Comt (catechol-O-methyltransferase)
- Crim1 (cysteine rich transmembrane BMP regulator 1)
- Cxcr3 (C-X-C motif chemokine receptor 3)
- Gas6 (growth arrest specific 6)
- Gprc5a (G protein-coupled receptor, family C, group 5, member A)
- Gprc6a (G protein-coupled receptor, family C, group 6, member A)
- Gramd1c (GRAM domain containing 1C)
- Grm1 (glutamate receptor, metabotropic 1)
- Gstk1 (glutathione S-transferase kappa 1)
- Gt(ROSA)26Sor (gene trap ROSA 26, Philippe Soriano)
- Hpx (hemopexin)
- Ifng (interferon gamma)
- Ins2 (insulin II)
- Itsn2 (intersectin 2)
- Klk14 (kallikrein related-peptidase 14)
- Lat (linker for activation of T cells)
- Lcn2 (lipocalin 2)
- Lep (leptin)
- Lhcgr (luteinizing hormone/choriogonadotropin receptor)
- Lyn (Lyn proto-oncogene, Src family tyrosine kinase)
- Mafb (MAF bZIP transcription factor B)
- Mas1 (MAS1 proto-oncogene, G protein-coupled receptor)
- Mir204 (microRNA 204)
- Myh9 (myosin, heavy polypeptide 9, non-muscle)
- Nek7 (NIMA (never in mitosis gene a)-related expressed kinase 7)
- Nos3 (nitric oxide synthase 3, endothelial cell)
- Pdss2 (prenyl (solanesyl) diphosphate synthase, subunit 2)
- Pedm32
- Poc1a (POC1 centriolar protein A)
- pru1
- pru2
- Pygm (muscle glycogen phosphorylase)
- Rhpn1 (rhophilin, Rho GTPase binding protein 1)
- Rnl11
- Rnl20
- Rtn3 (reticulon 3)
- Scamp5 (secretory carrier membrane protein 5)
- Scarb2 (scavenger receptor class B, member 2)
- Smarcal1 (SNF2 related chromatin remodeling ATPase like 1)
- Stk36 (serine/threonine kinase 36)
- Stk39 (serine/threonine kinase 39)
- Syce1 (synaptonemal complex central element protein 1)
- Tnfaip2 (tumor necrosis factor, alpha-induced protein 2)
- Tpcn1 (two pore channel 1)
- urehr1
- Vezt (vezatin, adherens junctions transmembrane protein)
- Vsig4 (V-set and immunoglobulin domain containing 4)
- Whamm (WAS protein homolog associated with actin, golgi membranes and microtubules)

Phenotype: increased urine protein level
greater than the normal amount of proteins in the urine
Identifier: MP:0002962
Synonyms: increased protein excretion
Parent terms: is a abnormal urine protein level; is a increased protein level
Child terms with annotated genes: hemoglobinuria (6); albuminuria (68); increased urine microalbumin level (20); myoglobinuria (1); bilirubinuria (1); increased urine major urinary protein level (2); increased urine microglobulin level (3)
